Organism: Macaca mulatta
Source: Gene Ontology annotations
Aspect: biological process
Evidence codes: IBA biological aspect of ancestor; IEA electronic annotation

Genes annotated directly (3):
- INO80E (INO80 complex subunit E): involved in, IBA; IEA
- OBI1 (ORC ubiquitin ligase 1): involved in, IBA; IEA
- RBBP6 (RB binding protein 6, ubiquitin ligase): involved in, IBA; IEA

Genes annotated directly: involved in, IEA (39):
- ACTL6A (actin like 6A)
- ANKRD17 (ankyrin repeat domain 17)
- BAZ1A (bromodomain adjacent to zinc finger domain 1A)
- FBXO5 (F-box protein 5)
- UCHL5 (ubiquitin C-terminal hydrolase L5)
- JADE2 (jade family PHD finger 2)
- MEAF6 (MYST/Esa1 associated factor 6)
- PCNA (proliferating cell nuclear antigen)
- SMARCA5 (SWI/SNF related, matrix associated, actin dependent regulator of chromatin, subfamily a, member 5)
- GMNN
- RUVBL1 (RuvB like AAA ATPase 1)
- YY1 (YY1 transcription factor)
- MCIDAS (multiciliate differentiation and DNA synthesis associated cell cycle protein)
- ESCO1 (establishment of sister chromatid cohesion N-acetyltransferase 1)
- ING5 (inhibitor of growth family member 5)
- KAT7 (lysine acetyltransferase 7)
- INO80 (INO80 complex ATPase subunit)
- POLE3 (DNA polymerase epsilon 3, accessory subunit)
- DSCC1
- RUVBL2 (RuvB like AAA ATPase 2)
- INO80D (INO80 complex subunit D)
- ORC5 (origin recognition complex subunit 5)
- CCNA2 (cyclin A2)
- INO80B (INO80 complex subunit B)
- ACTR5 (actin related protein 5)
- USP37 (ubiquitin specific peptidase 37)
- CHRAC1 (chromatin accessibility complex subunit 1)
- INO80C (INO80 complex subunit C)
- ORC3 (origin recognition complex subunit 3)
- ZBTB38 (zinc finger and BTB domain containing 38)
- NFRKB (nuclear factor related to kappaB binding protein)
- EHMT2 (euchromatic histone lysine methyltransferase 2)
- ESCO2 (establishment of sister chromatid cohesion N-acetyltransferase 2)
- NUCKS1 (nuclear casein kinase and cyclin dependent kinase substrate 1)
- TFPT (TCF3 fusion partner)
- JADE1 (jade family PHD finger 1)
- MCRS1 (microspherule protein 1)
- SMC3 (structural maintenance of chromosomes 3)
- JADE3 (jade family PHD finger 3)

Further genes annotated to more specific terms (39):
AGER, AICDA, ATAD5, ATR, ATRX, BRPF3, CDC7, CDT1, CIZ1, CTC1, DACH1, DBF4, DBF4B, DHX9, DYNLL1, E2F7, E2F8, EGFR, ENPP7, EREG, FAF1, GLI1, GMNC, GTPBP4, LIG3,
METTL4, NUGGC, PDS5A, RAD17, SLC25A16, SSBP1, STN1, TERF1, TICRR, TIMELESS, TIPIN, TSPYL2, WAPL, WRNIP1

GO term: regulation of DNA replication
Any process that modulates the frequency, rate or extent of DNA replication.
Identifier: GO:0006275
Parent terms: is a regulation of DNA metabolic process
Regulates: regulates DNA replication
Child terms with annotated genes: negative regulation of DNA replication (15); positive regulation of DNA replication (25); regulation of DNA-templated DNA replication (26)
